microRNA set: GO0006119 oxidative phosphorylation
Species: Mus musculus
Database: miEAA, miRWalk GO mature

microRNAs (1):
mmu-miR-362-5p
